D-alanine catabolic process
Homo sapiens, Gene Ontology annotations

The chemical reactions and pathways resulting in the breakdown of D-alanine.

Identifier: GO:0055130
Synonyms: (2R)-2-aminopropanoic acid catabolic process
Parent terms: is a D-amino acid catabolic process
Aspect: biological process
Evidence codes: IBA biological aspect of ancestor; IDA direct assay; IEA electronic annotation

Genes annotated directly (1):
- DAO (D-amino acid oxidase): involved in, IDA PMID:16616139; IDA PMID:20603179; IBA; IEA
